thrombotic thrombocytopenic purpura
Mus musculus, Alliance of Genome Resources disease annotations

An acquired, congenital, or familial disorder caused by PLATELET AGGREGATION with THROMBOSIS in terminal arterioles and capillaries. Clinical features include THROMBOCYTOPENIA; HEMOLYTIC ANEMIA; AZOTEMIA; FEVER; and thrombotic microangiopathy. The classical form also includes neurological symptoms and end-organ damage, such as RENAL FAILURE.

Identifier: DOID:10772
Synonyms: congenital microangiopathic hemolytic anemia; congenital thrombotic thrombocytopenic purpura; deficiency of Upshaw factor; familial thrombotic microangiopathy; Familial Thrombotic Thrombocytopenia Purpura; Familial Thrombotic Thrombocytopenic Purpura
Parent terms: is a thrombophilia; is a Thrombocytopenic Purpura
Evidence codes: IEA electronic annotation

Associated genes (6):
- Adamts13 (ADAM metallopeptidase with thrombospondin type 1 motif 13): implicated via orthology, IEA based on ADAMTS13 (Hsa), Adamts13 (Rno) | marker via orthology, IEA based on ADAMTS13 (Hsa)
- Cd36 (CD36 molecule): marker via orthology, IEA based on CD36 (Hsa)
- H2-Ab1 (histocompatibility 2, class II antigen A, beta 1): implicated via orthology, IEA based on HLA-DQB1 (Hsa)
- Proc (protein C): marker via orthology, IEA based on PROC (Hsa)
- Tfpi (tissue factor pathway inhibitor): marker via orthology, IEA based on TFPI (Hsa)
- Vwf (Von Willebrand factor): implicated via orthology, IEA based on VWF (Hsa)
